Set: ZNF487 human tf ARCHS4 coexpression
Species: Homo sapiens
Database: Enrichr library ARCHS4 TFs Coexp
Set type: genes whose expression correlates most with the named gene across public RNA-seq samples
Resource: http://amp.pharm.mssm.edu/archs4

Genes (299):
TPTE2P2, AMMECR1, C1orf167, SLC30A2, TRMT10B, XKR9, RP11-310N16.1, P2RX5-TAX1BP3, MORN3, OR7D2, RP11-15G8.1, IAH1, TMEM236, AC023491.2, DAAM1, MBD5, WNT9B, DYNAP, ZNF382, CTC-281F24.3, CFAP418, POM121L7P, WHAMMP3, RP11-169L17.3, RP4-725G10.3,
ZNF665, ZNF602P, RP11-386I23.1, RILPL1, FAM153B, CYP46A1, ZC4H2, TAS2R4, TUBGCP4, CHST6, INSL6, TRAPPC3L, C3orf49, RPL17P26, RP11-234A1.1, AC008810.1, AC008072.1, MPLKIP, ALG11, SIMC1, AL645728.1, DCDC1, RPL6P25, CTD-3105H18.18, PKD1L2,
XPNPEP3, FADS6, CCDC169, AC110926.4, RP11-307A17.2, RPL12P27, TEX9, IZUMO1, RPS3AP44, RP11-455G16.1, RP11-401N16.2, TOGARAM2, N4BP2L2, ZMYM1, CYP4F62P, ZNF471, RP11-749H20.3, ATP1A4, ZNF420, LMNTD1, RP11-266L9.1, RP11-33B1.1, C2orf92, FRG1HP, DRC8,
ING3, KRT8P5, TAF8, CCDC38, ZNF99, PAAF1, RPL30P12, TPH2, JAM2, SH2D6, PNPLA1, RPL23AP15, RPL3P12, DNTTIP2, NXNL2, PABPC1P11, F2RL3, HMGB1P8, RPL3P2, RSPH10B, PIGP, FLT3LG, RP11-74M13.4, MYCBPAP, EFHC1,
CH17-472G23.2, POU5F2, HMSD, FBXO48, CATSPERG, NUGGC, RRN3P1, EIF4E, CDHR4, RP11-153M7.3, ZNF850, ZNF204P, NPAP1, RPL5P17, ANKUB1, ANKRD36BP2, EFCAB12, RP11-58E21.1, HTRA4, COX18, TYW1B, C2orf81, SLFN12L, RBM4B, MTND4P30,
TMEM213, SFMBT1, HELB, FFAR4, RP11-262D11.2, CATIP, GPR137C, PCDHB1, NPFFR1, ZNF891, RAB33B, PTGES3L, CYP27C1, C8orf44, HYKK, TTC3P1, KIAA2012, HECTD2, RPL3P10, DELEC1, EEF1A1P8, RGPD5, GPR155, LINC02898, MTND4P13,
HPS4, CCDC158, DOCK8-AS1, AL135745.1, REDIC1, AKR1B15, APLF, LYPD5, HLA-L, RPL15P2, FOXL2NB, PCBD2, OSGEP, CFAP92, ADGRD2, TCTN2, FAM47E, SREK1IP1, ZC2HC1A, RP3-393E18.1, CFAP69, FAM76A, RP11-586D19.1, CTD-2554C21.2, RPL12P11,
KLHL2, CTH, PCED1B, OR4A14P, KIAA0825, FAM153CP, PCDHA4, ARL11, ARHGAP15, ZDHHC15, C8orf48, CTTNBP2NL, MRPL37P1, RNF146, RPL12P15, ZNF333, RP5-1000K24.2, AC006116.20, EFCAB3, MRLN, LHFPL5, LLPH, CA5A, HCAR1, ZNF835,
APOC1P1, AC156455.2, NME6, TAF1L, SPATA31A7, CRPPA, ZNF589, ANKRD20A19P, RP11-95P9.1, GRM6, CCDC15, ZNF969P, RPL17P50, IFT38, POC1B, DNM1P46, FLJ42102, ASB3, PLCE1, LDHAL6CP, ODF2L, GTF2IP7, PTGR2, TMEM116, RPL6P27,
PDE4C, AC008132.13, BRMS1L, LRTOMT, CTC-559E9.13, SLC9A4, SETP17, CCDC125, YWHAQP5, RPS7P7, AMD1P4, KIR3DX1, RPL5P5, RP11-111F5.5, OLA1P3, ZNF286B, RPL21P135, TMED4, CTD-2547L16.3, RP11-333E13.4, CARINH, SPATA17, SEPTIN14, BRI3BPP1, TEX35,
SPATA6L, GYG2P1, ASPA, ZNF37A, FAM228B, TMEM78, RCOR1, CFAP221, IGFL4, ASB18, EFCAB6, RP11-295P9.2, EFCAB5, ZNF716, SLC26A8, EPPIN, ZNF674, CFAP97D1, ZC3H14, PDCD6IPP2, GLB1L3, RP11-490K7.4, GSTO2, FGF14, PPP5D1P,
ZNF713, RP11-242C24.2, WBP2NL, MCF2L2, PRXL2C, KIAA0753, GVQW1, RSPH10B2, RPS15AP10, CA5B, SLIRP-OT1, PIGB, ABCA9, GALR1, STPG1, MDM4, RP11-551L14.4, LRRC74B, BEAN1, CCDC122, CUBNP3, RSPH14, KRTCAP2, BOLL
